# voltage-gated potassium channel activity involved in SA node cell action potential depolarization

Organism: Homo sapiens
Source: Gene Ontology annotations
Aspect: molecular function
Evidence codes: IMP mutant phenotype

Enables the transmembrane transfer of a potassium ion by a voltage-gated channel through the plasma membrane of an SA node cardiac muscle cell contributing to the depolarization phase of an action potential. A voltage-gated channel is a channel whose open state is dependent on the voltage across the membrane in which it is embedded.

Genes annotated directly (1):
- HCN4 (hyperpolarization activated cyclic nucleotide gated potassium channel 4): enables, IMP PMID:16407510

Identifier: GO:0086041
Synonyms: voltage-gated potassium channel activity involved in SAN cell action potential depolarization; voltage-gated potassium channel activity involved in sinoatrial node cell action potential depolarization
Parent terms: is a voltage-gated potassium channel activity
